Organism: Xenopus tropicalis
Source: Gene Ontology annotations
Aspect: molecular function
Evidence codes: IBA biological aspect of ancestor

Genes annotated directly (1):
- ica1 (islet cell autoantigen 1): enables, IBA

GO term: membrane curvature sensor activity
Preferential binding of proteins on curved membranes. The binding to curved membranes by insertion (aka wedging) to curved membranes is mediated by both the hydrophobic and hydrophilic faces of the helix of membrane curvature sensing (MCS) proteins.
Identifier: GO:0140090
Parent terms: is a molecular sensor activity
